mmu-miR-431
Mus musculus, Enrichr library TargetScan microRNA 2017

Set type: predicted targets of a microRNA
Resource: http://www.targetscan.org/

Genes (1785):
Ugt1a5, Tmem184a, Krt32, Qrfpr, Ankrd1, Dctn5, Sned1, Nr4a3, ZNF644, Zscan29, Acer3, Nceh1, Pisd, Ube2d1, Mib1, Afap1l2, Zfp609, Ing5, Ica1l, Niban1, Sdr9c7, Zfp64, Cyb5d1, Scgb2a2, UGT2B10,
Slc35d1, Fam20a, Lcor, Gnaz, Trmt9b, Tnk2, Slc26a2, Secisbp2l, Afdn, Zeb2, Susd6, Mab21l1, Cav1, Ptar1, Nsd2, Nufip1, Ptpn3, Slc12a3, Gls, Slc12a6, Mfrp, Neto2, Kcnn3, Dbh, Dnmbp,
Podxl, Lrrc8c, Ubp1, Meox1, Samd4b, Trim50, Pcdh20, Ipo8, Sowaha, Aak1, POC1B-GALNT4, Gpc6, Ice1, Ptprn2, Supt6, Brd9, Mms19, Vma22, Ubr1, Stau1, Tcf7l1, Tshz1, Cdk14, Adamts17, Naa50,
Sh3glb2, Kif2a, HIST2H2BF, Tmem179, Ralgapb, Pgm3, Vipas39, Ndufa10, Eda, Hbs1l, Bace1, Mkrn2, Shc1, H6pd, Lrriq3, Nrcam, Ak3, Rnf166, Clmn, Extl2, Elovl2, Ccdc120, App, Sgk3, Smurf1,
Als2, Ptpru, Gjc1, Cldn12, Strip2, Cldn16, Dcaf5, Exog, Scfd2, Mrps23, CYP21A2, Kdsr, Fam111a, Fhip1a, Nap1l2, Etnppl, Kbtbd8, Fntb, Senp5, Lamp2, Dus4l, Erich3, Mfng, Synj2bp, Rad18,
Grin2a, Sdc1, Kcnj6, Sertad4, Marchf3, Ube2v2, KCNJ18, Proc, Szrd1, Shisal1, Ppm1e, Epb41l1, Ugt1a7c, Supt16, Cd274, Jade1, Kcnq4, Tomm70a, Tcl1, MS4A6A, Ca12, Fxyd3, Lgsn, Coq7, Cavin4,
Zfp36l1, Mmd2, C1ORF116, Ablim3, Slc39a6, Neurl1b, Pter, Fstl1, Kat7, Tmem135, Lhcgr, Ndrg3, Hspb6, Smad4, Agpat5, Lcorl, Qpct, Gda, C6ORF120, Marchf8, Dmd, Slc20a2, Hspb7, Chd9, Agtpbp1,
Tex2, Adamts19, Pla2r1, Ormdl1, Septin6, Krtap7-1, Anxa4, Tpcn1, Shisa9, Ehd4, Slc24a4, Adh7, Add2, Nktr, Gdf11, Ypel2, Tmem97, Nek3, Pirt, Msl3, C17ORF62, Crebl2, Zbtb46, Foxp4, Krt5,
Fbxo47, Slc25a53, Slc24a3, Commd8, Clca2, Sumo1, Atf7ip2, CCL13, Celf2, Ttc14, Vmac, Opalin, Csmd1, Ptprf, Zfp354c, Bysl, Fam220a, Rasgrp1, Dgat2l6, Foxp1, Dcun1d1, Elmod3, Fnbp1, Chst3, Arl14ep,
Lonrf2, Tet2, Sorl1, AQP10, Mansc1, Reps2, Enkur, Hacd3, Nyx, Aph1b, Cd80, Xkr4, Nabp2, Bicd1, Dennd1b, Polr1a, Eif4h, Rnf224, Dab2ip, Slc30a4, Chd2, KIAA1324, Ifnk, Galnt17, Ate1,
Il1rap, Slc22a3, Bbof1, Epo, Epx, Mecr, Slc4a4, Mapk10, Palld, Nptxr, Tktl1, Tnrc6b, Krt1, Clec3a, Sucla2, Rimbp2, Mgat3, C9ORF66, Abcb8, Cd40, CCDC140, Rps6ka2, Ntrk2, Ptpdc1, Acvr2b, Rpe65,
Kif26a, Otof, Lrrc15, Slc5a1, Smarce1, Gmnc, Galnt14, Tll1, Ndst2, Carf, Insc, Dok6, Epb41l4b, Ube2e1, Ehbp1l1, C1ORF21, Lgals8, Spry4, C1galt1, Gjb2, Shc3, Ptafr, Fam124a, Pik3c2a, Helz,
Ccser2, Slc25a29, Lifr, Ypel1, Hnmt, Rmnd5a, Rgsl1, Lamtor5, Slc35a5, St8sia1, Ncbp2, Mmaa, Cyth4, Ikbke, Rho, CLLU1, Nipal3, Jup, Epha7, Syap1, Spag1, Mrps27, Ino80d, Dpp6, Tex15,
HSP90B2P, Rictor, Iqgap1, Igf1, Ube2q2, Ralb, Tmem131, Il1b, Sh3gl2, P2ry1, Masp1, Fah, Cep131, Ppp1r1a, G6pc2, Cdk15, Mtmr9, Htr5a, Thap3, Prr13, Thrb, Pnkd, Arl4d, Ppp1r9a, Nme3,
Pdcd2, Lmo4, Nmnat2, Ccdc6, Chrna6, Zfhx4, Trim16, Gpr55, Rcor1, Dusp16, Psme3ip1, Sp6, Msi2, Cttnbp2, Igsf3, Ncf2, Trim63, C17ORF98, Map4k3, Ikzf4, Cabp4, Cntn6, Fam20c, Nxf1, Tapt1,
Nanos1, Cpap, Nhlrc4, Gprin3, Zfp516, Chst13, Zscan22, Armc2, Arl13b, Cfap97, Atcay, Mthfs, TAS2R1, Rpl39, Cxcl12, Plpp6, Cx3cr1, Cadm1, Dgkq, Hrnr, Ptgfrn, Yaf2, Triqk, Fcsk, Arl3,
Kcne3, Cdh16, Arhgap31, Rab3b, Pou6f1, Gsdma, Asxl2, Arc, Ubtd2, C12ORF49, Dclk3, Tnks, Tk2, Ccdc87, Ano3, Kdm5a, Bag5, Smoc2, Arhgap28, Prnd, Ston1, Tmem215, Selenov, Cyb5rl, Cpeb3,
Mfsd8, Abi2, Slc36a2, Ift57, Hunk, Pde10a, Phyhipl, TP63, Col11a1, Klf13, Fgfr2, Rps6ka3, Evc2, Hoxb9, Vangl1, Arhgef3, Phf14, Stard3, Ccdc198, Mctp2, Tmem127, Man2a2, Vezf1, Slc28a3, Nr5a1,
Cacnb4, Xpo4, Tom1l2, Rfc1, Slc2a1, Ctif, Sp5, C15ORF41, Zc3h12b, Epb41l5, Fam81a, Gabrr1, Surf4, Atp6v1a, Paqr4, Onecut1, DCANP1, Ppara, Tnfsf4, Bloc1s5, Crtap, Prkcq, Magea4, Sh2d7, Hcn1,
Alg13, Parp16, Snx3, Uck2, Ccdc85c, Mki67, Ubiad1, Ppp1r16b, Kcnab2, Irgq, Slc5a6, Syk, Zfp639, Tbc1d2b, Pde11a, Plxna2, Alpl, Antxr2, Col12a1, Adprh, Elovl7, Khdrbs2, Atp1b4, Pld1, Meioc,
Zfp710, Lhx8, Adam19, C5ORF34, Cpped1, Fam53b, C19ORF73, St8sia3, B4galt4, Ptcd3, Arpp21, Slc7a1, Tmem178, Cep170, C18ORF63, Minar1, Hipk2, Stxbp5, Rbms3, Nsf, Il13, Hsbp1, Kremen1, Gabrb3, Ubn2,
Lix1, Gbp2b, Vcpip1, Pdzd7, Hey1, Cybb, Fgf1, Lats2, Rbfox1, Med14, C2cd4a, Nhej1, Rasa3, Ntsr1, Sp4, Slc6a9, C22ORF23, Vsig1, Dazl, Snx33, Serp2, Cyfip2, Cxcr1, Ehf, Mafb,
Elavl1, Gcnt2, Sin3a, Dlst, Plekhb2, Lims1, Cdip1, Wt1, Npy1r, C1ORF189, Syngr3, Tmprss11f, Nrk, Phf21b, C1ORF94, Tbx15, Def6, Chtf8, Aqp2, Prelp, Ppm1f, Med11, Ssr4, Cdh5, Galm,
Serpini2, Tanc2, Setbp1, Ankrd42, Entpd3, Pank1, Cdc42bpg, Zfp90, Ppp2r5b, Tbck, Sox12, Fam8a1, Tcp11, Stat5a, Zkscan2, Arrb1, Slc25a26, Stat6, Gcsam, Maneal, Vps37b, Dusp1, Usp7, Tbpl1, Scube3,
Sgcd, Sim2, Btla, Miga1, Nipal4, Zbtb38, Mpp3, Tacr2, Magi3, Gsr, OR12D3, B4galt5, Ppm1a, Zeb1, Samd12, Rab5b, Herc3, Cacng4, CHURC1-FNTB, Pik3ip1, B4galt7, Arl6ip6, Phf20, Bst1, Col6a5,
Egflam, Sh3rf1, Josd1, C1qtnf6, Hnrnpul2, Creb1, Arg2, Arih1, Cdk4, Pdgfd, Egf, Fmo3, DDX53, C15ORF62, Atp2b1, Rnaseh1, Polr3e, PIH1D3, Usp14, Ugt1a1, Sntb1, Tmem63c, Gapvd1, Arfgap3, Cltc,
Zfp322a, Slx4, Sc5d, Foxn2, Snx8, Pdpn, Slc2a5, Irf2bp2, Nlgn3, Sass6, Tango2, Dtd1, Naa38, Armcx6, Rnf169, Ctnnd2, Nav2, Ecscr, Dicer1, Adipor2, LINC01465, Ca2, Kbtbd13, Ctns, Eya1,
Itprip, Opcml, Tmem231, Necab1, Zbtb40, Magea5, Selenot, Zxdc, Tshz2, Lmln, Gcgr, Zyg11b, Tfdp2, Hpcal4, Krt9, C1ORF162, Dlx3, Ptprh, Tmem200b, Atp10a, Pde4d, Lsmem1, Blcap, Ccdc42, Ccdc25,
Tnfsf15, D130043K22Rik, Ell2, Pla2g5, Desi2, Supt7l, Boc, Fam13a, Efcab14, Pitpnm3, Hepacam, Gpihbp1, Atrx, Amotl1, Fkbp3, Slc8a1, Lamp5, Ehhadh, Ube2g2, Ppp6r3, Rprd2, Igf1r, Pard3b, Cox15, Bmp8b,
Srrm4, Mapk4, Mthfr, Mdga2, Rnft1, Rab22a, Lysmd3, L1cam, Rps27l, Tmpo, Klhdc4, Ntm, Mtarc1, Atg13, Tlcd4, Fpgt, Mmp10, Man1a2, Itih1, Mdm4, Nudt21, Sh2d4b, Fgd4, ZNF783, Ptpn2,
Sox6, Cst7, Limd2, Spata6l, Rgs5, SPATA8, Parva, Dcp1a, Rnf144b, Nup35, Sh3bgrl, Gk5, Ptger3, Vwa5b1, Col4a4, Arhgef37, Stk35, Rmdn3, Selenos, Plscr4, Wdr48, Sarm1, Ccar2, Nf2, Eif4b,
Mcf2, Nampt, C1ql2, Shb, Gata4, Plagl2, Ppfia2, Sft2d3, Gab2, Aicda, Rela, Nfasc, Tbc1d8b, Pex5l, Hoxc11, Slc17a9, Stx5a, Foxj3, Mycbp2, Atg12, Zdhhc17, F13a1, Ddx41, Ank, Bhmt,
Anks3, CES3, Akap6, Rrp1b, Cnrip1, Ccdc93, Irs2, Pcdh19, Rbbp9, Tcaim, Ano5, Myo18b, Bmp3, Ccdc186, Tnrc6a, Ppp2r5d, Dock8, Prim2, Uba3, Tpd52l2, Gfpt1, Tmtc3, Akap1, Fxn, Extl1,
Kbtbd11, Crtc1, Hipk3, Aplnr, Smchd1, Col1a1, Adcyap1r1, Mgrn1, Rbm41, Snx1, C11ORF45, Rest, Mab21l3, Fgd6, Il22ra1, Pkia, Cpne3, Homez, Efhc1, Chst4, Strbp, Dpep1, Lrriq1, Sesn1, Nkiras2,
TRIM16L, Mical3, Lrrc31, Xkr5, Pdcd1lg2, Gns, Plcxd3, Igsf10, Pbx1, Xylt1, Stpg1, Hbegf, Anxa6, Npr3, Fcmr, Zmym2, Chst15, Pou2f2, Mipol1, Lrsam1, Zbtb43, Lrrc40, Lrrc75a, Pcgf3, Ap1s1,
Creg2, Nfatc2ip, Klf6, Lmbr1, Khnyn, Erg, Fstl4, Gp5, Prdm2, NOTCH2NL, Fzd5, Bicra, Nemp2, N4bp3, Tet3, DAZ3, Gal3st4, Sspn, Rragd, Phf24, Grk4, Otop2, Myo5b, Spag16, Dcx,
Fermt1, Thap1, Tex261, Gltp, Afap1l1, Prdm16, Klf15, Spsb2, Eif2b1, C9ORF57, Rabgap1, Ttc33, Gpr174, Ckap2l, Slc12a8, Cdc14b, Marchf4, Chst2, Gnat1, Wwtr1, E2f6, Rps6kb1, Ppp2r1b, Pdpr, Moxd1,
Rab11fip1, Prr14l, Wdr55, Tmem164, Pde4dip, Skp1, Bicd2, Grip2, Tcf4, Gbp3, Ccr7, Lsmem2, Slc2a12, Grem2, Egln3, Fkrp, Gadd45b, Ppwd1, Arih2os, Sidt2, Wbp1, Macf1, Cd5l, Tlcd3b, Lrrc55,
Mrgbp, Fktn, Bdp1, Rapgef2, Celsr2, Stx1a, Tspan13, Bcr, Ascc3, Kcnq1, Spock1, Clcn5, Col13a1, Mical1, Wbp4, Slc1a1, Sirt3, Ptrh1, Prdm12, Cast, Igsf5, Rbm33, Tcerg1, Pitpna, Tsc1,
Zzef1, 2510039O18Rik, Megf11, Fmn2, Piga, Gabrb2, Esrrg, Riox2, Ric1, Sox11, Ms4a1, Nt5m, Camkk2, Rnaseh2c, Trabd, Dnajc6, Dclk1, Osm, Baiap2, Myocd, Nt5e, Ntn1, Ippk, Nfib, Fbxl20,
Pkd1l1, Chodl, Tmie, Kcnh8, Elk1, Fgf14, Nf1, Mtus1, Trhr, Arrdc3, Thada, Hdac9, Mesp2, Gpr137c, Foxj1, Nwd1, Vps13d, Lrrc8a, Wsb1, Klhl28, Alg9, Gabpa, ZNF282, Snrnp48, Adam23, Xpa,
Kansl1l, Zzz3, Slc22a23, Pet117, Mtus2, Ap1g1, Cdon, Sepsecs, Zc3h7b, Slc4a7, Cpsf7, Ca7, Tnip1, Sstr1, Tmem129, Pdap1, Flad1, Btf3l4, Ttpal, Rcn2, Myrf, Trim39, Tab1, Synm, Atxn7l1,
Taf5, Amt, Ube2r2, Fos, Zfp770, Cep135, Slc10a3, Spint1, C10ORF99, Rbm39, Slc12a2, Tram2, Prima1, Smarcad1, Wscd2, Zfp106, Rbm38, Msc, Bltp3a, Wdr26, Nin, Ccdc88a, Csgalnact1, Ugt1a6a, Rbm24,
Rasal2, Gid4, Mcm3, Sox2, Afg2a, Lratd2, Msl1, Cd4, Dclre1b, Bcat1, Calml4, Dlx4, Cysrt1, Plxdc2, Tm4sf1, Thsd7a, Insyn2b, Hpca, Nsun4, Ppp1r3b, Grip1, Reep5, Dand5, Inpp5k, Sh3tc2,
Trib2, Nrxn3, Sema6d, Ranbp3l, Mid2, Vps13b, C1ORF186, Adam22, Nxph3, D630045J12Rik, Rpn1, Zfp365, Etv6, Tmem123, Nr2f2, Gdap1, Ugt1a10, St8sia2, Dok3, Corin, Snx20, Pip5k1c, Rgs6, Trh, N4bp1,
Snap29, Ppie, Clvs1, Cilk1, Vtcn1, C9ORF47, Golga7, Mier3, Pdk4, Mllt1, Dstyk, Metap1, Glp1r, Pax7, Glg1, Gpr155, Gid8, Cdc42ep4, Plekha6, Adamts2, Dcbld1, Kif26b, Smim12, C16ORF74, Hephl1,
Taok1, TMSB15B, Mtss2, Map2k4, Taf9b, Nherf2, DAZ4, Nhlrc3, Agbl4, Gpr6, Nlrc5, Clip4, Mmp16, Tubb3, Myom3, Cerk, Rhoq, Prkd1, Pkd1, Hmgcll1, Mucl3, Pbx2, Tmx1, Arhgap44, UGT1A4, Sptbn1,
Sdk2, Dner, Hsf5, Mturn, Hycc2, Rarb, Pogz, Slco2b1, Clcf1, Vamp1, Adamts9, Kcna1, Mbnl3, Foxj2, Nckap1, Pag1, Ncald, Frmd4a, C2ORF68, Cpsf6, Rprm, Ccl22, C16ORF71, Adgra3, Chrna3,
C22ORF39, Shisa6, Ltbp2, C1qtnf5, Lcp1, Rbm25, Fam133b, Mblac1, Dph2, Ago4, Tslp, Gpx3, Cyp1b1, Mpzl1, Ugt1a9, Mindy1, Swap70, Wdr20, Plxna4, Zfp524, FUT10, Faim2, Hnrnpdl, Gmip, Sod3,
Fgf7, Slamf8, Ubxn2b, Atxn1, Cnnm1, Adgrg1, Shroom4, Ppargc1b, Vps39, Ehd2, Raver2, Klhl29, Nhlh2, Smurf2, Sgms2, Samd10, ARPC4-TTLL3, Adarb2, Frmpd4, Mbnl1, Atp2b4, Ddah1, Col19a1, Zdhhc3, Mef2a,
PRR34, Ube2k, Epha5, Fjx1, Gramd4, Bcl2l13, Tshr, Phyhip, Eppin, Fgfr1op2, Icos, C12ORF74, Spock2, Slc2a13, Ranbp10, Opn3, Hic2, Tmod2, Pgp, Spire1, Pctp, Egfr, Tmtc2, Kit, Acsl6,
Scara5, Pgm2l1, Eya4, Spats2l, Fbn1, Kcnj2, Camta1, Mcts1, Rap2a, Cys1, Arhgef38, Ugt1a8, Mga, Hsd3b1, Mmp8, Txlnb, Lmnb1, Fbxl19, Npc1, Zfp787, Ids, Sec61a2, Chrna2, Mon1b, Gm50487,
Sox1, Myh3, Reck, Muc13, Hmgcs2, Zfp276, Snx13, Bend2, Chrna4, Hspa13, Xiap, Trim67, Ptprt, Cmtm4, HTN1, Mylk4, Psd3, Bnc2, Sesn2, Fgf2, Syt12, Lpp, Rabgap1l, Lrp1, Dsc1,
Tmprss13, Atp6v1c1, Sh3glb1, CXORF40A, Bnip3l, Sf3b3, Eif2ak1, Trim62, Epg5, Fam3c, Nexmif, Ankrd33b, Slc28a2, Creld1, Nkd1, Bmp7, Lclat1, Kifc2, Pnma3, Nhsl1, Olfml2a, Nsd1, Sort1, ST20-MTHFS, Zfp629,
Pcgf2, Fbxw7, Hemk1, Naa25, Aqp7, Mr1, Pdk3, Otud7b, Wdr17, Thap6, Zxdb, Hnrnpa0, Cbx7, Nr2e1, Rorb, Ksr2, Lamc2, Nacc1, Ankrd52, Sack1c, EXD3, Rap1gap2, Rbm18, Ccdc141, Vezt,
Aars2, Galc, Plxdc1, Serinc5, Ftsj1, Crkl, Fbxo32, Fam168b, Pdcd6ip, Grap2, Ipo9, Ext1, Bbs4, Ubqlnl, Derl1, Adamts3, Arid3b, Aacs, Ubl3, Fndc7, Samtor, Ndst1, Rtl6, ZNF862, Gnb1,
Mfsd2a, Osbpl11, Arsb, Rin2, Smad2, Sema3e, SNHG28, Rufy2, Mip, Spag17, Casr, Sfxn3, Ralgps2, Sptbn2, Nr1i2, Cd47, Armc1, Sel1l, Rspo1, Ace2, Fmnl3, Atg2b, Pi15, Lrrc10b, C1ORF105,
Lrp4, Tacc1, Dmpk, Cux1, Rps6kl1, Ebf1, Ago1, Trpv3, Arsa, Mapkap1, Rpl34, Znhit3, Oas2, Lig3, Prrt3, Rsbn1, Gm20552, Cs, Scml4, Pgf, Ptgfr, Sash1, Csrp3, Lmo3, Mrtfb, Nudcd1,
C17ORF82, Tpmt, Tmem221, DAZ2, Arrdc4, Amigo1, Rimklb, Pla2g2d, Bmp6, Nrp1, Rad23a, Clec16a, Ikzf1, Neto1, Slc30a7, Pcsk2, Kdm7a, Klf7, Osbpl8, Srgap2, Shroom3, Fzd7, Kalrn, Fmn1, Tub,
Ltn1, Wnk3, Itpkb, SPATA12, Stil, Glis2, Hoxb3, Dpt, Gpr160, Cyth1, Akt2, Sema3d, DAZ1, Pou3f1, Kcnc1, Rab3gap1, Ulk1, Dhrs3, Ap1s3, Tmem154, Retreg1, CNTNAP3B, Isx, Sema5a, Slc7a11,
Ralgapa2, Map3k3, Oprl1, Gpr173, Sgsm1, Ap4e1, Carm1, Mtcl3, Rapgef3, Map4k4, Krtap17-1, Cdx1, Chmp7, Lin52, Lsg1, Wiz, Zswim6, Nkain1, Dhfr, Ralgps1, Pafah1b2, Ints1, Fbxo27, Samd4, Cnot6l,
Syne4, Nek9, Srebf2, Bbs1, Zfp212, Nucleolin, Csf3, Ubl4a, Rgl1, Creb3l4, C17ORF53, Aff2, Fam229b, Vwa1, Nipal1, Nkx2-3, Slfnl1, Crtam, Marveld1, Robo4, KIAA1755, Hnrnph3, Impa1, Macroh2a2, Limch1,
Sox21, Kmt2a, Tsn, Harbi1, UGT1A3, Dctn4, Dhx35, Smg1, Trim25, Zcchc14, ZNF362, UGT2B4, Pax6, Plekhm3, Pde2a, Srsf6, Pmm1, Oxr1, Pip5kl1, Sdr16c5, Nr3c2, Lman1, Rimkla, Cldn19, Chsy1,
Prdm10, Lemd2, Rab6a, Npvf, Zfp445, Aff4, Evi5, Fam20b, Plekhg5, Zfp652, Slc10a7, C10ORF90, Fosl2, Rrp7a, Mob3b, Baz1b, Ctdsp1, Dcc, Usp12, Prlr, Map3k13, Traf4, C16ORF72, Prune2, Brpf3,
Sh3bgrl2, Socs6, Prss23, Igfbp3, Hccs, Nr2c2, Ikzf2, Kpna3, Traf6, Pcnp, Ero1b, Rc3h1, Snrpb2, Flt1, St6galnac3, Adgrg6, Ankrd46, Mkx, Ylpm1, Cacng2, Mtmr7, Dcaf10, Aqp1, Sec24b, Lrrc4,
Mcm10, Steap3, Rabgef1, Mvb12b, Tmem26, Cdc42se1, Agtrap, C17ORF102, Bcam, Rwdd2b, Tkfc, Ufsp2, Bdnf, Spopl, Usp46, Inpp4a, Loxl4, Gzf1, Zbtb5, Syngr1, Btrc, Brwd1, Ulk2, Zc3hav1, Abhd17c,
Nuak1, Cpeb1, Ppa1, Klhl24, Anks1, Enpp4, Dip2c, C8ORF44-SGK3, Liph, Bnc1, Mtx3, Col4a3, Rhob, Clic5, Klf9, Bmf, Lsamp, Sh3rf3, Pgr, Vgll3, Rapgefl1, Sema4g, Lzts3, Atp8b1, Upb1,
Them6, Prkab1, Asb7, Mrps12, Zfp280c, Nkx3-1, Specc1l, Cobl, Mettl8, Pars2, Kctd9, Tmem117, Cacna1e, Phf11, GUCA1C, Slc10a2, Ano7, Naaladl2, Rbpms, Sestd1, Glul, Micu2, Col1a2, Clip3, Zmiz1,
Slc25a44, Fam204a, Nudt11, Smarcc2, Bhmt2, Vps37a, Bmpr1a, Cavin1, Cyp2u1, Entr1, Nos1ap, Mcph1, Kcnj12, Nsg2, Arhgap35, Foxa2, C22ORF46, Syt6, Adamts16, Clec4g, Brms1, Gtpbp10, Kcnma1, Myh10, C18ORF25,
Mbnl2, C2ORF71, Pmpcb, Agps, Helb, Tiparp, Acacb, Pcsk5, Kcnip3, Tbc1d15, Nrg1, Cd34, Larp4, Celsr1, Tex19.1, St6galnac2, Tbc1d16, Numa1, Zfp704, Cyp27b1, Stx17, Cxcl9, Ptprr, Zcchc24, Eif4ebp2,
Sec61a1, Zbtb4, Ccdc71l, Wdfy1, Ncam1, Dnali1, Tfec, Cenpp, Slc39a8, Rapgef6, Tdrd6, Sox9, Phykpl, Ankle2, Trps1, Anxa3, Tmem170b, Bmp8a, Tmem229b, Selenoh, Rbms2, Dido1, Mmp14, Fdxr, Ola1,
Srr, Galnt4, Irx5, Itpr2, Edn1, P2rx1
